Organism: Homo sapiens
Source: Enrichr library Rare Diseases GeneRIF ARCHS4 Predictions
Set type: genes associated with a disease
Resource: https://www.ncbi.nlm.nih.gov/gene/about-generif

Genes (200):
ACSL1, ADAM8, ADCY7, ADGRE2, ADGRE5, AMPD3, ANO6, ANXA11, AOAH, AP5B1, APOBR, AQP9, ARAP1, ARHGAP27, ARHGAP30, ARHGEF2, ARRB2, BCL3, BCL6, C5AR1, CCR1, CD4, CD68, CEBPB, CHPF2,
CHST11, CHST15, CSF2RB, CTDSP1, CTSA, CTSS, CYTH1, CYTH4, DENND5A, DNM2, DOCK2, DYSF, EFHD2, EHBP1L1, EHD1, ELF4, ELL, EMILIN2, FBRS, FCGRT, FERMT3, FGR, FMNL1, FOSL2, FURIN,
GAK, GBP2, GMIP, GNAI2, GPSM3, GRK2, GRN, HCK, HCLS1, HELZ2, HK3, HLA-A, HLA-E, ICAM1, IGF2R, IKBKG, IL10RA, IL13RA1, IL17RA, IL4R, IRAK3, ISY1-RAB43, ITGAX, KDM6B, KHNYN,
KLF13, LAMP1, LAPTM5, LCP1, LCP2, LGALS9, LILRB2, LILRB3, LITAF, LRP10, LYN, MAN2B1, MAP2K3, MAP3K3, MAPKAPK2, MCL1, MGAT1, MOB3C, MSN, MVP, MX2, MYH9, MYO1F, MYO1G, MYO9B,
NADK, NBEAL2, NCF2, NCKAP1L, NCOA4, NFKB1, NFKB2, NINJ1, NLRC5, NOD2, NUCB1, OGFR, OSCAR, PACSIN2, PARP10, PBX2, PFKFB3, PICALM, PIK3AP1, PIK3R5, PILRA, PLCB2, PLEK, PLEKHO2, PNPLA6,
PPM1M, PPP1R18, PPP6R1, PRKCD, PSTPIP2, PTPRJ, RAB35, RAB5C, RAPGEF1, RASA3, RASSF5, RELB, RELT, RHOG, RIN3, RNF149, RNF19B, RPS6KA1, SBNO2, SH2B3, SH3BP1, SIGLEC9, SIRPA, SLC15A3, SLC6A6,
SMAP2, SPI1, SQOR, STAT5A, STAT5B, STAT6, STK40, STOM, STX11, STXBP2, SUN2, TAP1, TBC1D2B, TBXAS1, TCIRG1, TEP1, TFE3, TGFB1, TGFBR2, TGOLN2, THEMIS2, TICAM1, TLN1, TLR2, TLR4,
TLR8, TMBIM1, TMEM127, TMEM140, TNFAIP2, TNFRSF14, TNFRSF1A, TNFRSF1B, TNIP1, TOM1, TPP1, TRAPPC10, TRIM25, TYK2, TYMP, UNC13D, UNC93B1, VASP, VSIR, WAS, WDR1, WDR81, WIPF1, ZC3H12A, ZYX

Gene set: Essential thrombocythemia
